Organism: Homo sapiens
Source: miEAA, MNDR precursor

microRNAs (4):
- hsa-let-7b
- hsa-let-7d
- hsa-let-7e
- hsa-let-7i

microRNA set: Autosomal recessive disease
